# CTSB

Organism: Homo sapiens
Source: miEAA, NPInter mature

microRNAs (53):
hsa-miR-150-3p, hsa-miR-374b-3p, hsa-miR-181c-3p, hsa-miR-29b-2-5p, hsa-miR-770-5p, hsa-miR-3065-3p, hsa-miR-297, hsa-miR-125a-3p, hsa-miR-320a-3p, hsa-miR-15b-3p, hsa-miR-125b-2-3p, hsa-miR-575, hsa-miR-320b, hsa-miR-371a-3p, hsa-miR-759, hsa-miR-29c-3p, hsa-miR-563, hsa-miR-379-3p, hsa-miR-593-3p, hsa-miR-4307, hsa-miR-4262, hsa-miR-589-3p, hsa-miR-493-3p, hsa-miR-3173-3p, hsa-miR-186-3p,
hsa-miR-194-3p, hsa-miR-3121-3p, hsa-miR-2052, hsa-miR-520f-3p, hsa-miR-1250-5p, hsa-miR-320d, hsa-miR-4269, hsa-miR-340-3p, hsa-miR-758-3p, hsa-miR-181a-3p, hsa-miR-27b-3p, hsa-miR-380-3p, hsa-miR-3529-5p, hsa-miR-627-5p, hsa-miR-1911-3p, hsa-miR-29b-1-5p, hsa-miR-665, hsa-miR-9-5p, hsa-miR-600, hsa-miR-891b, hsa-miR-29a-3p, hsa-miR-3166, hsa-miR-650, hsa-miR-377-3p, hsa-miR-1278,
hsa-miR-320c, hsa-miR-2116-3p, hsa-miR-320e
